Compound: AMINACRINE HYDROCHLORIDE
Species: Homo sapiens
Database: DGIdb

Targets (7):
- FEN1 (flap structure-specific endonuclease 1): DTC
- GMNN (geminin DNA replication inhibitor): DTC
- NFE2L2 (NFE2 like bZIP transcription factor 2): DTC
- POLI (DNA polymerase iota): DTC
- RAD52 (RAD52 DNA repair protein): DTC
- RAD54L (RAD54 like): DTC
- SMARCA2 (SWI/SNF related BAF chromatin remodeling complex subunit ATPase 2): DTC
